# dehydroascorbic acid transport (GO:0070837)

Organism: Rattus norvegicus
Source: miEAA, GO Annotations indirect mature

microRNAs (2):
rno-miR-133a-3p, rno-miR-133b-3p
